Regulator: Tcf4 (transcription factor 4)
Species: Mus musculus
Database: RegNetwork

Targets (166):
mmu-miR-203-5p, Tcf12, mmu-miR-878-3p, Myf5, Mir466j, mmu-miR-370-3p, mmu-miR-1224-5p, Mir378c, mmu-miR-150-3p, mmu-miR-702-5p, mmu-miR-130a-5p, mmu-miR-433-5p, mmu-miR-3110-5p, Ascl3, mmu-miR-3058-3p, mmu-miR-344d-3p, Hic1, mmu-miR-1968-3p, mmu-miR-6392-5p, mmu-miR-880-3p, mmu-miR-741-5p, Mir3962, Mir2861, mmu-miR-677-3p, mmu-miR-1224-3p,
mmu-miR-23a-5p, mmu-miR-470-3p, Id2, mmu-miR-3110-3p, mmu-miR-5132-3p, mmu-miR-219-5p, Mir873b, mmu-miR-342-3p, mmu-miR-5621-3p, Mir6336, Dot1l, mmu-miR-136-3p, Mir21c, mmu-miR-465a-5p, Mir5106, Mir6417, mmu-miR-677-5p, mmu-miR-708-3p, mmu-miR-491-3p, Mir686, mmu-miR-136-5p, Mir1900, Mir718, mmu-miR-880-5p, mmu-miR-470-5p,
Mir6397, mmu-miR-365-2-5p, mmu-miR-370-5p, Mir3960, mmu-miR-1a-2-5p, mmu-miR-325-3p, Mir1895, mmu-miR-5129-5p, mmu-miR-1843a-3p, mmu-miR-455-3p, mmu-miR-3094-5p, mmu-miR-325-5p, mmu-miR-881-3p, mmu-miR-127-5p, Id3, Mir6337, mmu-miR-132-5p, mmu-miR-6537-5p, mmu-miR-3076-3p, mmu-miR-878-5p, mmu-miR-741-3p, mmu-miR-29b-3p, mmu-miR-491-5p, mmu-miR-466i-3p, Mir432,
Mir5130, Jun, mmu-miR-24-3p, Hras, mmu-miR-150-5p, mmu-miR-3065-3p, Ctnnb1, mmu-miR-132-3p, mmu-miR-344d-2-5p, mmu-miR-219-2-3p, mmu-miR-1b-3p, mmu-miR-3094-3p, mmu-miR-3074-5p, mmu-miR-133a-3p, Mir6365, mmu-miR-873a-3p, Mir1954, mmu-miR-1843a-5p, mmu-miR-455-5p, mmu-miR-92b-5p, Mir1195, mmu-miR-27a-5p, mmu-miR-299b-3p, mmu-miR-582-3p, mmu-miR-5129-3p,
mmu-miR-133a-5p, mmu-miR-702-3p, Mir706, mmu-miR-3057-5p, mmu-miR-466i-5p, mmu-miR-365-3p, mmu-miR-299b-5p, mmu-miR-330-3p, mmu-miR-29a-5p, mmu-miR-1941-3p, mmu-miR-3057-3p, mmu-miR-127-3p, mmu-miR-1a-3p, mmu-miR-1968-5p, Mir5121, Tcf4, mmu-miR-708-5p, Dact2, mmu-miR-6392-3p, mmu-miR-1941-5p, mmu-miR-582-5p, mmu-miR-433-3p, mmu-miR-6537-3p, Hand2, mmu-miR-92b-3p,
mmu-miR-342-5p, mmu-miR-122-5p, mmu-miR-1b-5p, Tcf3, Mir6361, mmu-miR-5621-5p, Wnt11, mmu-miR-881-5p, Mir5127, Mir3961, mmu-miR-24-2-5p, Id1, mmu-miR-3058-5p, mmu-miR-29b-1-5p, mmu-miR-122-3p, Mir5119, mmu-miR-434-5p, mmu-miR-3074-2-3p, mmu-miR-463-3p, mmu-miR-330-5p, mmu-miR-465a-3p, mmu-miR-29a-3p, Mir6240, Mir1946b, mmu-miR-434-3p,
Mir30f, Mir5125, mmu-miR-130a-3p, mmu-miR-203-3p, mmu-miR-27a-3p, Mir28b, mmu-miR-5132-5p, Mir6335, mmu-miR-3076-5p, Mir6369, Mir2137, mmu-miR-344d-1-5p, mmu-miR-873a-5p, mmu-miR-23a-3p, mmu-miR-463-5p, mmu-miR-3065-5p
